NMDA glutamate receptor activity
Rattus norvegicus, Gene Ontology annotations

A cation channel that opens in response to binding by extracellular glutmate, but only if glycine or D-serine is also bound and the membrane is depolarized. Voltage gating is indirect, due to ejection of bound magnesium from the pore at permissive voltages.

Identifier: GO:0004972
Synonyms: N-methyl-D-aspartate selective glutamate receptor activity; NMDA receptor
Parent terms: is a glutamate-gated receptor activity; is a voltage-gated monoatomic ion channel activity
Aspect: molecular function
Evidence codes: IBA biological aspect of ancestor; IDA direct assay; IEA electronic annotation; IGI genetic interaction; IMP mutant phenotype; ISO sequence orthology; ISS sequence or structural similarity; TAS traceable author statement

Genes annotated directly (7):
- Grin1 (glutamate ionotropic receptor NMDA type subunit 1): contributes to, ISO | enables, TAS PMID:12535174; IDA PMID:1350383; IDA (has input calcium(2+); has output calcium(2+); has input sodium(1+); has output sodium(1+)) PMID:1350383; IDA PMID:1388270; 10 more
- Grin2a (glutamate ionotropic receptor NMDA type subunit 2A): contributes to, ISO | enables, IMP PMID:17050728; IDA PMID:22098737; IMP PMID:23625947; IDA PMID:28384476; 4 more
- Grin2b (glutamate ionotropic receptor NMDA type subunit 2B): contributes to, ISO | enables, IDA PMID:1350383; IDA PMID:24876489; IDA PMID:28384476; IBA; 2 more
- Grin2c (glutamate ionotropic receptor NMDA type subunit 2C): contributes to, ISO | enables, IDA (has input calcium(2+); has output calcium(2+); has input sodium(1+); has output sodium(1+)) PMID:1350383; IDA PMID:8428958; IBA; IEA; 1 more
- Grin2d (glutamate ionotropic receptor NMDA type subunit 2D): enables, IMP PMID:15107472; IMP PMID:17050728; IMP PMID:23625947; IDA PMID:7512349; 3 more
- Grin3a (glutamate ionotropic receptor NMDA type subunit 3A): contributes to, IDA PMID:17182766; IBA | enables, IEA; ISO
- Grin3b (glutamate ionotropic receptor NMDA type subunit 3B): contributes to, IBA

Complexes and other annotated entities (5):
- NMDA receptor complex, GluN1-GluN2A: enables, IDA PMID:22246434
- NMDA receptor complex, GluN1-GluN2A-GluN2B: enables, ISS
- NMDA receptor complex, GluN1-GluN2B: enables, IDA PMID:19793963
- NMDA receptor complex, GluN1-GluN2C: enables, IDA PMID:19793963
- NMDA receptor complex, GluN1-GluN2D: enables, IDA PMID:19793963
